progressive ataxia absent speech neurodevelopmental disorder with poor growth and dysmorphic facies
Saccharomyces cerevisiae S288C, Alliance of Genome Resources disease annotations

A syndrome characterized by dysmorphic facies, delayed motor development with ataxic or spastic gait, impaired intellectual development with absent speech, and poor overall growth, including microcephaly and short stature,  that has material basis in homozygous mutation in the SEL1L gene on chromosome 14q31.

Identifier: DOID:0070813
Synonyms: NEDGSAF
Parent terms: is a autosomal recessive disease; is a syndrome; is a Facies; is a Ataxia; is a speech disorder
Evidence codes: IEA electronic annotation

Associated genes (1):
- HRD3 (ubiquitin ligase complex subunit HRD3): implicated via orthology, IEA based on SEL1L (Hsa)
